execution phase of apoptosis
Canis lupus familiaris, Gene Ontology annotations

A stage of the apoptotic process that starts with the controlled breakdown of the cell through the action of effector caspases or other effector molecules (e.g. cathepsins, calpains etc.). Key steps of the execution phase are rounding-up of the cell, retraction of pseudopodes, reduction of cellular volume (pyknosis), chromatin condensation, nuclear fragmentation (karyorrhexis), plasma membrane blebbing and fragmentation of the cell into apoptotic bodies. When the execution phase is completed, the cell has died.

Identifier: GO:0097194
Synonyms: execution phase of apoptotic process
Parent terms: is a cellular process; part of apoptotic process
Child terms with annotated genes: cellular component disassembly involved in execution phase of apoptosis (15); phosphatidylserine exposure on apoptotic cell surface (6)
Aspect: biological process
Evidence codes: IBA biological aspect of ancestor; IEA electronic annotation

Genes annotated directly (3):
- CASP7 (caspase 7): involved in, IBA; IEA
- CASP3 (caspase 3): involved in, IBA; IEA
- BBC3 (BCL2 binding component 3): involved in, IBA; IEA

Genes annotated directly: involved in, IEA (5):
- CASP8 (caspase 8)
- NFKBIZ (NFKB inhibitor zeta)
- CIDEC (cell death inducing DFFA like effector c)
- CECR2 (CECR2 histone acetyl-lysine reader)
- NPR2 (natriuretic peptide receptor 2)

Further genes annotated to more specific terms (21):
- DFFB (DNA fragmentation factor subunit beta)
- PLSCR1 (phospholipid scramblase 1)
- XKR8 (XK related 8)
- DNASE2B (deoxyribonuclease 2 beta)
- DICER1 (dicer 1, ribonuclease III)
- LOC486082 (XK-related protein 6)
- ERN2 (endoplasmic reticulum to nucleus signaling 2)
- DNASE1L3 (deoxyribonuclease 1L3)
- CDK5RAP3 (CDK5 regulatory subunit associated protein 3)
- EXOG (exo/endonuclease G)
- ENDOG (endonuclease G)
- TOP2A (DNA topoisomerase II alpha)
- DEDD2 (death effector domain containing 2)
- NME1 (non-metastatic cells 1, protein (NM23A) expressed in)
- XKR7 (XK related 7)
- DFFA (DNA fragmentation factor subunit alpha)
- BLCAP (BLCAP apoptosis inducing factor)
- TRPC5 (transient receptor potential cation channel subfamily C member 5)
- VPS54 (VPS54 subunit of GARP complex)
- XKR4 (XK related 4)
- DNASE2 (deoxyribonuclease 2, lysosomal)
